# Hypoadiponectinemia

Organism: Homo sapiens
Source: Enrichr library DisGeNET
Set type: genes associated with a disease
Resource: https://www.disgenet.org

Genes (9):
ADIPOQ, ANPEP, APPL1, CDH13, MC3R, MC4R, PPARG, SELENOP, TNF
